Organism: Mus musculus (genes given as human orthologs)
Source: Harmonizome dataset MPO Gene-Phenotype Associations
Set type: phenotype
Association: gene-phenotype associations from phenotyping studies of knockout mice
Measurement: association by various assays depending on phenotype

Genes (23):
- ANXA1 (annexin A1)
- ATF3 (activating transcription factor 3)
- CCM2L (CCM2 like scaffold protein)
- CXCR2 (C-X-C motif chemokine receptor 2)
- CYBB (cytochrome b-245 beta chain)
- FBLN5 (fibulin 5)
- FOS (Fos proto-oncogene, AP-1 transcription factor subunit)
- FUT7 (fucosyltransferase 7)
- HCST (hematopoietic cell signal transducer)
- ID1 (inhibitor of DNA binding 1)
- IFNGR1 (interferon gamma receptor 1)
- IL1A (interleukin 1 alpha)
- IL1B (interleukin 1 beta)
- JAM3 (junctional adhesion molecule 3)
- LYST (lysosomal trafficking regulator)
- MGAT5 (alpha-1,6-mannosylglycoprotein 6-beta-N-acetylglucosaminyltransferase)
- MMP9 (matrix metallopeptidase 9)
- PLAU (plasminogen activator, urokinase)
- PLD1 (phospholipase D1)
- SELL (selectin L)
- STAB2 (stabilin 2)
- STAT6 (signal transducer and activator of transcription 6)
- VEGFD (vascular endothelial growth factor D)

Gene list: decreased metastatic potential
reduced likelihood of a tumor cell spreading from the site of the initial tumor formation and forming a secondary tumor at another site not directly connected with it (Mammalian Phenotype Ontology, MP_0001273)
Link: http://www.informatics.jax.org/searches/Phat.cgi?id=MP:0001273
